oral squamous cell carcinoma
Caenorhabditis elegans, Alliance of Genome Resources disease annotations

An oral cavity cancer that has material basis in squamous cells.

Identifier: DOID:0050866
Synonyms: mouth squamous cell carcinoma; OSCC
Parent terms: is a oral cavity cancer; is a Aerodigestive Tract Squamous Cell Carcinoma
Evidence codes: IEA electronic annotation

Associated genes (119):
- aat-1 (Large neutral amino acids transporter small subunit 1): marker via orthology, IEA based on SLC7A5 (Hsa)
- aat-2 (Amino Acid Transporter): marker via orthology, IEA based on SLC7A5 (Hsa)
- aat-3 (Large neutral amino acids transporter small subunit 1): marker via orthology, IEA based on SLC7A5 (Hsa)
- abl-1 (F-actin binding domain-containing protein;Tyrosine-protein kinase;Tyrosine-protein kinase abl-1): implicated via orthology, IEA based on ABL1 (Hsa)
- adah-1 (adenosine deaminase): marker via orthology, IEA based on ADA (Hsa)
- alh-1 (Aldehyde dehydrogenase domain-containing protein;aldehyde dehydrogenase (NAD(+))): marker via orthology, IEA based on ALDH1A1 (Hsa)
- alh-2 (Aldehyde dehydrogenase domain-containing protein): marker via orthology, IEA based on ALDH1A1 (Hsa)
- arx-3 (Actin-related protein 2/3 complex subunit): marker via orthology, IEA based on ARPC1B (Hsa)
- atm-1 (Serine/threonine-protein kinase ATM): marker via orthology, IEA based on ATM (Hsa)
- bir-1 (Chromosomal passenger complex protein bir-1): marker via orthology, IEA based on BIRC5 (Hsa)
- bir-2 (Baculoviral IAP repeat-containing protein bir-2): marker via orthology, IEA based on BIRC5 (Hsa)
- cdc-73 (Cell division cycle protein 73): marker via orthology, IEA based on CDC73 (Hsa)
- cdh-4 (Cadherin-4): implicated via orthology, IEA based on FAT1 (Hsa)
- ced-9 (Apoptosis regulator ced-9): marker via orthology, IEA based on BCL2L1 (Hsa)
- ceh-30 (Homeobox protein ceh-30): marker via orthology, IEA based on BARHL2 (Hsa)
- ceh-31 (Homeobox protein ceh-31): marker via orthology, IEA based on BARHL2 (Hsa)
- chaf-2 (CAF1B/HIR1 beta-propeller domain-containing protein): marker via orthology, IEA based on CHAF1B (Hsa)
- cki-2 (Cyclin-dependent kinase inhibitor domain-containing protein): marker via orthology, IEA based on CDKN1A (Hsa) | implicated via orthology, IEA based on CDKN1A (Hsa)
- cnt-2 (Arf-GAP with ANK repeat and PH domain-containing protein cnt-2): marker via orthology, IEA based on AGAP2 (Hsa)
- coh-1 (Rad21/Rec8-like protein C-terminal eukaryotic domain-containing protein;Rad21_Rec8 domain-containing protein): marker via orthology, IEA based on RAD21 (Hsa)
- crt-1 (Calreticulin): marker via orthology, IEA based on CALR (Hsa)
- cyp-23A1 (CYtochrome P450 family): implicated via orthology, IEA based on CYP2E1 (Hsa)
- cyp-33A1 (CYtochrome P450 family): implicated via orthology, IEA based on CYP2E1 (Hsa)
- cyp-33B1 (CYtochrome P450 family): implicated via orthology, IEA based on CYP2E1 (Hsa)
- cyp-33C1 (CYtochrome P450 family): implicated via orthology, IEA based on CYP2E1 (Hsa)
- cyp-33C11 (CYtochrome P450 family): implicated via orthology, IEA based on CYP2E1 (Hsa)
- cyp-33C12 (CYtochrome P450 family): implicated via orthology, IEA based on CYP2E1 (Hsa)
- cyp-33C2 (CYtochrome P450 family): implicated via orthology, IEA based on CYP2E1 (Hsa)
- cyp-33C3 (CYtochrome P450 family): implicated via orthology, IEA based on CYP2E1 (Hsa)
- cyp-33C4 (CYtochrome P450 family): implicated via orthology, IEA based on CYP2E1 (Hsa)
- cyp-33C5 (CYtochrome P450 family): implicated via orthology, IEA based on CYP2E1 (Hsa)
- cyp-33C6 (CYtochrome P450 family): implicated via orthology, IEA based on CYP2E1 (Hsa)
- cyp-33C7 (CYtochrome P450 family): implicated via orthology, IEA based on CYP2E1 (Hsa)
- cyp-33C8 (CYtochrome P450 family): implicated via orthology, IEA based on CYP2E1 (Hsa)
- cyp-33C9 (CYtochrome P450 family): implicated via orthology, IEA based on CYP2E1 (Hsa)
- cyp-33D1 (CYtochrome P450 family): implicated via orthology, IEA based on CYP2E1 (Hsa)
- cyp-33D3 (CYtochrome P450 family): implicated via orthology, IEA based on CYP2E1 (Hsa)
- cyp-33E1 (CYtochrome P450 family): implicated via orthology, IEA based on CYP2E1 (Hsa)
- cyp-33E2 (CYtochrome P450 family): implicated via orthology, IEA based on CYP2E1 (Hsa)
- cyp-34A1 (CYtochrome P450 family): implicated via orthology, IEA based on CYP2E1 (Hsa)
- cyp-34A10 (CYtochrome P450 family): implicated via orthology, IEA based on CYP2E1 (Hsa)
- cyp-34A2 (CYtochrome P450 family): implicated via orthology, IEA based on CYP2E1 (Hsa)
- cyp-34A5 (CYtochrome P450 family): implicated via orthology, IEA based on CYP2E1 (Hsa)
- cyp-34A6 (CYtochrome P450 family): implicated via orthology, IEA based on CYP2E1 (Hsa)
- cyp-34A7 (CYtochrome P450 family): implicated via orthology, IEA based on CYP2E1 (Hsa)
- cyp-34A8 (CYtochrome P450 family): implicated via orthology, IEA based on CYP2E1 (Hsa)
- cyp-34A9 (CYtochrome P450 family): implicated via orthology, IEA based on CYP2E1 (Hsa)
- cyp-35A1 (CYtochrome P450 family): implicated via orthology, IEA based on CYP2E1 (Hsa)
- cyp-35A2 (CYtochrome P450 family): implicated via orthology, IEA based on CYP2E1 (Hsa)
- cyp-35A3 (CYtochrome P450 family): implicated via orthology, IEA based on CYP2E1 (Hsa)
- cyp-35A4 (CYtochrome P450 family): implicated via orthology, IEA based on CYP2E1 (Hsa)
- cyp-35A5 (CYtochrome P450 family): implicated via orthology, IEA based on CYP2E1 (Hsa)
- cyp-35B1 (CYtochrome P450 family): implicated via orthology, IEA based on CYP2E1 (Hsa)
- cyp-35B2 (CYtochrome P450 family): implicated via orthology, IEA based on CYP2E1 (Hsa)
- cyp-35B3 (CYtochrome P450 family): implicated via orthology, IEA based on CYP2E1 (Hsa)
- cyp-35C1 (CYtochrome P450 family): implicated via orthology, IEA based on CYP2E1 (Hsa)
- cyp-35D1 (putative cytochrome P450 cyp-35D1): implicated via orthology, IEA based on CYP2E1 (Hsa)
- cyp-36A1 (putative cytochrome P450 CYP36A1): implicated via orthology, IEA based on CYP2E1 (Hsa)
- cyp-44A1 (putative cytochrome P450 CYP44): implicated via orthology, IEA based on CYP24A1 (Hsa)
- dach-1 (CYtochrome P450 family): implicated via orthology, IEA based on CYP2E1 (Hsa)
- daf-18 (Phosphatidylinositol 3,4,5-trisphosphate 3-phosphatase and dual-specificity protein phosphatase daf-18): marker via orthology, IEA based on PTEN (Hsa)
- ddr-2 (Discoidin domain-containing receptor tyrosine kinase B): marker via orthology, IEA based on DDR1 (Hsa) | implicated via orthology, IEA based on DDR2 (Hsa)
- egl-15 (Myoblast growth factor receptor egl-15;receptor protein-tyrosine kinase): implicated via orthology, IEA based on FGFR3 (Hsa); IEA based on FGFR4 (Hsa)
- exc-14 (RING-type domain-containing protein): marker via orthology, IEA based on BIRC3 (Hsa)
- F11E6.8 (Protein kinase domain-containing protein;Serine-threonine/tyrosine-protein kinase catalytic domain-containing protein): marker via orthology, IEA based on MET (Hsa)
- F38H4.4 (Tyrosine-protein phosphatase domain-containing protein): marker via orthology, IEA based on PTPN13 (Hsa)
- F46H5.4 (C2 DOCK-type domain-containing protein): marker via orthology, IEA based on DOCK6 (Hsa)
- F55F8.7 (Protein-tyrosine-phosphatase): marker via orthology, IEA based on PTPN13 (Hsa)
- F56A4.3 (GST N-terminal domain-containing protein): marker via orthology, IEA based on GSTP1 (Hsa)
- F56A4.4 (GST N-terminal domain-containing protein): marker via orthology, IEA based on GSTP1 (Hsa)
- F59F5.3 (Protein kinase domain-containing protein): marker via orthology, IEA based on FLT3 (Hsa)
- gpd-1 (Glyceraldehyde-3-phosphate dehydrogenase 1): marker via orthology, IEA based on Gapdh (Rno)
- gpd-2 (Glyceraldehyde-3-phosphate dehydrogenase 2): marker via orthology, IEA based on Gapdh (Rno)
- gpd-3 (Glyceraldehyde-3-phosphate dehydrogenase 3): marker via orthology, IEA based on Gapdh (Rno)
- gpd-4 (Glyceraldehyde-3-phosphate dehydrogenase 4): marker via orthology, IEA based on Gapdh (Rno)
- gsk-3 (Glycogen synthase kinase-3): implicated via orthology, IEA based on GSK3B (Hsa)
- gst-1 (Glutathione S-transferase P): marker via orthology, IEA based on GSTP1 (Hsa)
- gst-10 (Glutathione S-transferase P 10;glutathione transferase): implicated via orthology, IEA based on GSTM1 (Hsa) | marker via orthology, IEA based on GSTP1 (Hsa)
- gst-23 (Glutathione S-transferase): marker via orthology, IEA based on GSTP1 (Hsa) | implicated via orthology, IEA based on GSTM1 (Hsa)
- gst-25 (Glutathione S-transferase): marker via orthology, IEA based on GSTP1 (Hsa)
- gst-41 (glutathione transferase): marker via orthology, IEA based on GSTP1 (Hsa)
- his-12 (Histone H2A): marker via orthology, IEA based on H2AX (Hsa)
- his-16 (Histone H2A): marker via orthology, IEA based on H2AX (Hsa)
- his-19 (Histone H2A): marker via orthology, IEA based on H2AX (Hsa)
- his-21 (Histone H2A): marker via orthology, IEA based on H2AX (Hsa)
- his-3 (Histone H2A): marker via orthology, IEA based on H2AX (Hsa)
- his-30 (Histone H2A): marker via orthology, IEA based on H2AX (Hsa)
- his-33 (Histone H2A): marker via orthology, IEA based on H2AX (Hsa)
- his-35 (Histone H2A): marker via orthology, IEA based on H2AX (Hsa)
- his-43 (Histone H2A): marker via orthology, IEA based on H2AX (Hsa)
- his-47 (Histone H2A): marker via orthology, IEA based on H2AX (Hsa)
- his-51 (Histone H2A): marker via orthology, IEA based on H2AX (Hsa)
- his-53 (Histone H2A): marker via orthology, IEA based on H2AX (Hsa)
- his-57 (Histone H2A): marker via orthology, IEA based on H2AX (Hsa)
- his-61 (Histone H2A): marker via orthology, IEA based on H2AX (Hsa)
- his-65 (Histone H2A): marker via orthology, IEA based on H2AX (Hsa)
- his-68 (Histone H2A): marker via orthology, IEA based on H2AX (Hsa)
- his-7 (Histone H2A): marker via orthology, IEA based on H2AX (Hsa)
- jac-1 (Fibronectin type-III domain-containing protein;Juxtamembrane domain-associated catenin): marker via orthology, IEA based on CTNND1 (Hsa)
- jun-1 (BZIP domain-containing protein;Transcription factor jun-1): marker via orthology, IEA based on JUN (Hsa), JUNB (Hsa)
- let-23 (Receptor tyrosine-protein kinase let-23;receptor protein-tyrosine kinase): marker via orthology, IEA based on EGFR (Hsa), ERBB2 (Hsa); IEA based on ERBB4 (Hsa)
- lin-44 (Abnormal cell lineage protein 44): implicated via orthology, IEA based on WNT11 (Hsa)
- mes-2 (Histone-lysine N-methyltransferase mes-2): implicated via orthology, IEA based on EZH2 (Hsa) | marker via orthology, IEA based on EZH2 (Hsa)
- mthf-1 (putative methylenetetrahydrofolate reductase (NADPH)): implicated via orthology, IEA based on MTHFR (Hsa)
- plc-3 (1-phosphatidylinositol 4,5-bisphosphate phosphodiesterase gamma plc-3): marker via orthology, IEA based on PLCG1 (Hsa)
- prdx-2 (Peroxiredoxin prdx-2): marker via orthology, IEA based on PRDX2 (Hsa)
- R09H10.3 (putative 5-hydroxyisourate hydrolase R09H10.3): marker via orthology, IEA based on TTR (Hsa)
- scc-1 (Sister chromatid cohesion protein 1): marker via orthology, IEA based on RAD21 (Hsa)
- set-16 (PHD-type domain-containing protein): marker via orthology, IEA based on KMT2D (Hsa)
- skpt-1 (F-box domain-containing protein): marker via orthology, IEA based on SKP2 (Hsa)
- sox-2 (HMG box domain-containing protein;Transcription factor sox-2): marker via orthology, IEA based on SOX2 (Hsa)
- srp-2 (Serpin domain-containing protein): marker via orthology, IEA based on SERPINE1 (Hsa)
- srp-8 (Serpin domain-containing protein): marker via orthology, IEA based on SERPINE1 (Hsa)
- swsn-7 (ARID domain-containing protein;SWI/SNF chromatin remodeling complex subunit swsn-7): marker via orthology, IEA based on ARID2 (Hsa)
- T13H5.8 (Lipid scramblase CLPTM1L): implicated via orthology, IEA based on CLPTM1L (Hsa)
- trt-1 (Telomerase reverse transcriptase): implicated via orthology, IEA based on TERT (Hsa)
- vha-11 (V-type proton ATPase subunit C): marker via orthology, IEA based on ATP6V1C1 (Hsa)
- Y45G12C.3 (GST N-terminal domain-containing protein): marker via orthology, IEA based on GSTP1 (Hsa)
- ZK697.8 (putative 5-hydroxyisourate hydrolase ZK697.8): marker via orthology, IEA based on TTR (Hsa)
